Organism: Mus musculus
Source: Mouse Genome Informatics, Mammalian Phenotype annotations of single-gene genotypes

Genes whose perturbation gives this phenotype (8):
- Norad (non-coding RNA activated by DNA damage): Norad<em1Cyang>/Norad<em1Cyang> PMID:35304463
- Enpp1 (ectonucleotide pyrophosphatase/phosphodiesterase 1): Enpp1<ttw-Ham>/Enpp1<ttw-Ham> PMID:24770645
- Qrfpr (pyroglutamylated RFamide peptide receptor): Qrfpr<tm1Lex>/Qrfpr<tm1Lex> PMID:16382160
- T (brachyury, T-box transcription factor T): T<c>/T<+> PMID:5906493
- Etl4 (enhancer trap locus 4): Etl4<Gt(pU8)80211Imeg>/Etl4<Gt(pU8)80211Imeg> PMID:16204209
- Ky (kyphoscoliosis peptidase): Ky<ky>/Ky<ky> PMID:6527158
- Npr3 (natriuretic peptide receptor 3): Npr3<stri>/Npr3<stri> PMID:10468599
- Pt (pintail): Pt/Pt<+>; Pt/Pt

Further genes annotated to more specific terms (2):
Cilk1 Mecom

Phenotype: abnormal nucleus pulposus morphology
any structural anomaly of the jelly-like substance in the middle of the spinal disc which is a remnant of the notochord
Identifier: MP:0006392
Parent terms: is a abnormal intervertebral disk morphology
Child terms with annotated genes: absent nucleus pulposus (4)
